PAX3 (paired box 3)
Homo sapiens, ChEA3 tissue library, colon

Content: genes co-expressed with the factor in samples of this tissue

Co-expressed genes (300):
PAX7 GSX2 ZIC3 RP11-216N14.5 SLC32A1 GDF3 MEGF10 ZIC4 CACNG7 LBX1 TRAPPC13P1 TUBA1A SOX3 UNCX ROBO3 PHF21B DCX IGLON5 SCRT1 GPR50 SCRT2 HES5 CELF3 PTF1A TUBB2B
TTYH1 TMSB15A IRX1 FGFBP3 SEMA5B PDZD4 NKAIN1 LRRC4B FNDC5 PLPPR3 TKTL1 STMN4 MAGEL2 BTBD17 SLC6A5 NHLH1 GPR173 VANGL2 ELAVL3 NKAIN4 GPC2 DPYSL4 FAM181A CNTFR TAGLN3
ADGRA1 CRYGEP MAP6 TMEM196 CRB2 GDAP1L1 DCC CRYGC NSG2 SLC17A6 CELSR2 PTPRZ1 IGFBPL1 SLC7A3 CCDC140 FABP7 CRYGFP CRYGD GNG3 SDK2 CNTN2 CAMKV CRMP1 HOXC10 MAGED4B
WNT7B SYT4 NUDT10 GAD2 ACTL6B SEPTIN3 MSI1 DPYSL5 RHBDL3 P2RX3 WNT7A ARK2C APLP1 PLP1 SPSB4 SLITRK1 RCOR2 SCUBE2 TMEM151B PAX6 ST8SIA2 NEUROG2 ZIC1 NEUROD4 GAP43
KIF1A CCDC184 PCBP4 POU3F3 KIF5C POU4F1 BSN GPM6B SOX1 STMN2 MAP2 IGDCC3 NCAN RFX4 CHRNA4 CRABP1 LAMP5 TFAP2B PCDH8 SYT2 KIF5A BEX1 CCDC160 NCAM1 SLIT1
FBLL1 MEX3A ATP1A3 NACAD NHLH2 APC2 CENPVL1 RP11-141O19.1 MGAT5B TMEM185AP1 PIANP ARHGAP33 RND2 INA CERS1 SBK1 MLLT11 NEUROG1 LRRN1 ASTN1 MYT1 C6orf118 FIMP1 MAGED4 RGMA
POU3F2 LRRC55 STOX2 EFNB3 SOX2 ZNF423 ELAVL4 NES DLL3 CTSLP4 RAB6B NUDT11 PAK3 HDAC6 SALL1 BRSK1 SYT11 SALL2 RP11-546B8.6 ZDHHC22 DISP3 RIMS3 FAM219A FAM131B AFF2
FEZ1 ANOS1 IRX3 GDI1 CTNND2 KRTAP21-1 RGS8 EPHA3 PJA1 SMOC1 NLGN3 LHX5 PNMA8A KCNC1 SHISA7 EPHB1 XKR7 LLGL1 GRIA2 FZD10 RTL5 HOXB1 LL0XNC01-240C2.1 BRSK2 OR7E101P
MAGED1 TUBB3 TLCD3B CNIH2 MEIS3 OR4A11P CADM4 NAP1L3 ASIC4 WASF3 RAB3C FGD1 GAREM2 KLHDC8A MSANTD3-TMEFF1 RPL10 ROBO2 PPP1R17 PRR36 TAFA5 CSPG5 CACNG4 DMRTC1B GAL3ST3 DLG4
TTBK1 EFS SRRM4 ZMYM3 C1QL4 MAPK8IP2 PTPRS KRTAP10-7 HS6ST1 TUBB4A ADD2 NREP PCDHGB6 TH DNER SV2A MRPL9P1 RP3-403A15.5 AC009336.19 KLHL1 ENO2 PAX2 DRD2 PPFIA4 MAGED2
KIF3C ANKRD6 C14orf132 IRX5 CPXM1 SLC1A2 CSRNP3 ADCYAP1R1 CASKIN1 LINGO1 CLCN4 DNAJB5 PABPC1L2B FAM171A2 NLGN2 GUCA1A TUBB TCEAL7 FAM181B ABAT BOC ARNT2 INSM1 SLC35F1 B4GALNT4
NYAP1 MTCL3 ANKRD13B CDH4 NEFL CENPVL3 CELSR3 GRID2 NPAS3 PHC1P1 L1CAM STX1B MCHR1 CASTOR3P ADGRB2 PURG MAGEE1 SYP PRDM13 CARMIL3 SEZ6L TMEFF1 ATCAY KIF21B MEX3B
